GO term: cytoskeletal adaptor activity
Species: Candida dubliniensis CD36
Database: Gene Ontology annotations
Description: The binding activity of a protein that brings together a cytoskeletal protein (either a microtubule or actin filament, spindle pole body, or protein directly bound to them) and one or more other molecules, permitting them to function in a coordinated way.
Identifier: GO:0008093
Parent terms: is a protein-macromolecule adaptor activity
Child terms with annotated genes: cytoskeletal protein-membrane anchor activity (2)
Aspect: molecular function
Evidence codes: IEA electronic annotation

Genes annotated directly (1):
- CD36_10560 (microtubule-binding protein): enables, IEA

Further genes annotated to more specific terms (2):
BZZ1, HOF1
